Gene list: 3-Oxotetradecanoyl-CoA
Species: Homo sapiens
Database: Harmonizome dataset HMDB Metabolites of Enzymes
Description: A 3-oxo-fatty acyl-CoA that has formula C35H60N7O18P3S. (Chemical Entities of Biological Interest Ontology, CHEBI_28726)
Link: http://www.hmdb.ca/metabolites/HMDB03935
Set type: metabolite
Association: protein-metabolite associations by manual literature curation
Measurement: association by literature curation

Genes (8):
- HSD17B4 (hydroxysteroid 17-beta dehydrogenase 4)
- HADHB (hydroxyacyl-CoA dehydrogenase trifunctional multienzyme complex subunit beta)
- HADHA (hydroxyacyl-CoA dehydrogenase trifunctional multienzyme complex subunit alpha)
- HSD17B10 (hydroxysteroid 17-beta dehydrogenase 10)
- ACAA2 (acetyl-CoA acyltransferase 2)
- EHHADH (enoyl-CoA hydratase and 3-hydroxyacyl CoA dehydrogenase)
- ACAA1 (acetyl-CoA acyltransferase 1)
- HADH (hydroxyacyl-CoA dehydrogenase)
